# renal water homeostasis (GO:0003091)

Organism: Mus musculus
Source: miEAA, GO Annotations mature

microRNAs (2):
mmu-miR-466e-3p, mmu-miR-466a-3p
